Organism: Rattus norvegicus
Source: miEAA, GO Annotations indirect mature

microRNAs (5):
- rno-miR-543-5p
- rno-miR-30c-5p
- rno-miR-26b-5p
- rno-miR-145-5p
- rno-miR-290

microRNA set: regulation of relaxation of cardiac muscle (GO:1901897)
